Relations of Homo sapiens NHLH2 in curated interaction databases, through Pathway Commons

NHLH2 interacts with AP3B1 (BioGRID) [PMID 33961781]; ARFGEF1 (BioGRID) [PMID 33961781]; ARFGEF2 (BioGRID) [PMID 33961781]; BHLHA15 (BioGRID) [PMID 33961781]; CCDC71L (BioGRID) [PMID 33961781]; CCDC8 (BioGRID) [PMID 33961781]; CCL1 (IntAct) [PMID 33179750]; CFTR (IntAct) [PMID 35156780]; CUEDC1 (BioGRID) [PMID 33961781]; GTF2I (BioGRID) [PMID 33961781]; GTF3C1 (BioGRID) [PMID 33961781]; GTF3C2 (BioGRID) [PMID 33961781]; HBB (BioGRID) [PMID 33961781]; HES1 (BioGRID) [PMID 21573214]; ID1 (BioGRID) [PMID 33961781]; KCNIP1 (IntAct/BioGRID) [PMID 32296183]; LMO3 (HPRD) [PMID 15930276]; MYF5 (IntAct/BioGRID) [PMID 32296183]; PDE4A (BioGRID) [PMID 33961781]; SERPINB8 (BioGRID) [PMID 33961781]; SIRT1 (IntAct) [PMID 22169038]; TAF1D (IntAct/BioGRID) [PMID 32296183]; TCF12 (IntAct/BioGRID) [PMID 32296183, 33961781]; TCF3 (BioGRID) [PMID 22354994, 33961781]; TCF4 (IntAct/BioGRID) [PMID 32296183, 33961781].
NHLH2 interacts with TRPM3 (BioGRID) [PMID 33961781].
NHLH2 is in a complex with BEX2 (CORUM) [PMID 16314316]; LDB1 (CORUM) [PMID 16314316]; LMO2 (CORUM) [PMID 16314316].